Organism: Homo sapiens
Source: Harmonizome dataset GO Biological Process Annotations
Set type: biological process
Association: gene-biological process associations from curated gene annotations
Measurement: association by literature curation

Genes (10):
CCL2, HSP90B1, P2RX4, P2RY11, PDXP, PTGS2, RYR3, SOD1, SSH1, TRPV1

Gene set: cellular response to atp
Any process that results in a change in state or activity of a cell (in terms of movement, secretion, enzyme production, gene expression, etc.) as a result of an ATP (adenosine 5'-triphosphate) stimulus. (Gene Ontology, GO_0071318)
Link: http://amigo.geneontology.org/amigo/term/GO:0071318
